# Cancer stem cell, Undefined, Retinoblastoma

Organism: Homo sapiens
Source: CellMarker 2.0
Tissue: Undefined
Condition: Retinoblastoma

Marker genes (1):
- EPCAM (epithelial cell adhesion molecule): experiment (PMID 22328825)

Papers: EpCAM is a putative stem marker in retinoblastoma and an effective target for T-cell-mediated immunotherapy. Molecular vision 2012 (PMID 22328825)
